# Failure of exfoliation of primary tooth

Organism: Homo sapiens
Source: DisGeNET, all sources
Class: Disease or Syndrome

Score 0.1 to 0.3 (12):
- ATRX (ATRX chromatin remodeler)
- COL6A1 (collagen type VI alpha 1 chain)
- CTSK (cathepsin K)
- FLNA (filamin A)
- KCNJ2 (potassium inwardly rectifying channel subfamily J member 2)
- PTH1R (parathyroid hormone 1 receptor)
- STAT3 (signal transducer and activator of transcription 3)
- TFAP2B (transcription factor AP-2 beta)
- TNFSF11 (TNF superfamily member 11)
- RAB23 (RAB23, member RAS oncogene family)
- BCOR (BCL6 corepressor)
- FAM111A (FAM111 trypsin like peptidase A)

UMLS: C0266050
